# malate dehydrogenase (decarboxylating) (NAD+) activity

Organism: Gallus gallus
Source: Gene Ontology annotations
Aspect: molecular function
Evidence codes: IEA electronic annotation

Catalysis of the reaction: (S)-malate + NAD+ = pyruvate + CO2 + NADH.

Genes annotated directly (1):
- LOC121108229 (NAD-dependent malic enzyme, mitochondrial-like): enables, IEA

Identifier: GO:0004471
Synonyms: malate dehydrogenase (oxaloacetate-decarboxylating) activity
Parent terms: is a malic enzyme activity; is a oxidoreductase activity, acting on the CH-OH group of donors, NAD or NADP as acceptor
